Organism: Homo sapiens
Source: Harmonizome dataset DISEASES Text-mining Gene-Disease Association Evidence Scores
Set type: disease
Association: gene-disease associations from automated text-mining of biomedical literature
Measurement: association by text-mining

Genes (158):
HSPB7, GLT6D1, IL1B, FPR1, IL1A, MMP8, CTSC, CKAP2L, HMGN2, FCGR2A, BRINP3, LTF, LYZL2, MMP1, TLR4, IL1RN, DEFB4A, TNF, NLRP2, C5AR1, DGKD, CD79A, PAQR7, KRT23, SERPINF2,
KPNA4, TLR2, MKLN1, IL6, CAMP, S100A8, SMR3B, TNFRSF11B, TREM1, MMP26, IGHA2, VDR, SLAMF7, FCAR, PRB2, FAM20A, ELANE, CLU, RPAP3, MPO, BPIFA2, HEXD, SELL, ITGAL, NLRP6,
LPO, IL4, NAGPA, MYOM2, DEFB1, OR5K1, CXCL8, IL19, SLC23A1, CD4, PLA2G7, STAC, GC, CRP, IL17F, FCGR3A, IL10, CCL3, ABO, BIN3, NOD1, TIMP1, IL1R2, MMP25, ITGAM,
MMP28, MMP2, MMP9, FCGR3B, DUOX1, AMY1B, AMY1C, AMY1A, IL12RB2, TNFSF11, RALA, DUOX2, AJAP1, CSN1S1, LCN1, FERMT1, ITGB2, IL6ST, PTGS2, INSC, CCL2, MUL1, IL11, CYP2R1, GLB1,
MCM8, IFNL1, DLX5, HLA-A, MMP7, GPI, HLA-C, GRAP2, APPL1, KLK11, ADAM8, CDKN2B, CTSD, APOH, GUSB, AZGP1, MPZ, H2BC26, H2BC18, H2BC1, H2BC9, H2BC5, NLRP3, CCL4, LPP,
LDHAL6A, H2BC4, H2BC7, MMP12, PIGR, ICAM1, HSPD1, AGPS, COL4A1, ALB, AIFM1, IL12B, HAX1, GADD45B, CSF2, BSG, CCL4L2, LYZ, BGLAP, IL13, B2M, CA6, SERPINB2, CCL4L1, DYNLT1,
ALPG, ALPP, ALPL, WNT10A, LMX1B, MMP3, CXCL10, FPR2

Gene set: aggressive periodontitis
A periodontitis that is characterized by rapid attachment loss and bone destruction in the presence of little local factors such as dental plaque and dental calculus resulting in inflammation and a loss of periodontium. (Human Disease Ontology, DOID_1474)
